Organism: Homo sapiens
Source: Enrichr library Reactome 2022
Set type: genes taking part in a curated pathway
Resource: https://reactome.org/download-data

Genes (28):
- AMY1B (amylase alpha 1B)
- LIPF (lipase F, gastric type)
- CEL (carboxyl ester lipase)
- SLC5A1 (solute carrier family 5 member 1)
- AMY2A (amylase alpha 2A)
- GUCY2C (guanylate cyclase 2C)
- AMY1A (amylase alpha 1A)
- ALPP (alkaline phosphatase, placental)
- PNLIPRP3 (pancreatic lipase related protein 3)
- MGAM (maltase-glucoamylase)
- PNLIP (pancreatic lipase)
- PNLIPRP2 (pancreatic lipase related protein 2 (gene/pseudogene))
- TREH (trehalase)
- AMY1C (amylase alpha 1C)
- SLC2A2 (solute carrier family 2 member 2)
- NPC1L1 (NPC1 like intracellular cholesterol transporter 1)
- PMEL (premelanosome protein)
- SLC2A5 (solute carrier family 2 member 5)
- CHIA (chitinase acidic)
- CHIT1 (chitinase 1)
- AMY2B (amylase alpha 2B)
- GUCA2A (guanylate cyclase activator 2A)
- DDI2 (DDI proteasomal shuttling factor 2)
- PNLIPRP1 (pancreatic lipase related protein 1)
- GUCA2B (guanylate cyclase activator 2B)
- PIR (pirin)
- LCT (lactase)
- CLPS (colipase)

Set: Digestion And Absorption R-HSA-8963743
